bone trabecula formation
Gallus gallus, Gene Ontology annotations

The process of creating a trabecula in the bone. A trabecula is a tissue element in the form of a small beam, strut or rod.

Identifier: GO:0060346
Synonyms: bone trabeculation; skeletal trabecula formation; skeletal trabeculation
Parent terms: is a trabecula formation; part of skeletal system morphogenesis; part of bone trabecula morphogenesis
Aspect: biological process
Evidence codes: IEA electronic annotation

Genes annotated directly (1):
- FBN2 (fibrillin 2): involved in, IEA
